# ZC3H11A

Organism: Homo sapiens
Source: Enrichr library Enrichr Submissions TF-Gene Coocurrence
Set type: genes that most often occur with a transcription factor in gene lists submitted by users
Resource: http://amp.pharm.mssm.edu/Enrichr

Genes (299):
MBNL1, TOP2B, PPP1R12A, HNRNPAB, ZMYND8, HUWE1, EIF3A, GTF2I, NCOA3, NUFIP2, HDLBP, LIMA1, RPL3, SLTM, RPL5, NOP58, APP, EGR1, CEP350, LDHA, TRIP12, HSPD1, POLR1G, LBR, MED13,
AHCTF1, EIF1, FTH1, EIF5, FN1, HNRNPD, SPEN, DHX9, PHIP, TPT1, EIF4G1, SRCAP, TUBB, HECTD1, RACK1, LMNA, TRIM28, CAPRIN1, ACIN1, RAD21, LRRFIP1, ADAR, PCM1, SRRM1, PDPK1,
VIM, TNRC6B, RPS8, YBX1, CSNK1A1, NONO, CSDE1, MCL1, HSP90B1, TXNIP, RBBP6, HOOK1, HSP90AB1, HSPH1, PTMA, JMJD1C, HNRNPK, ARGLU1, CTDSP2, RPL4, UBC, PKM, ANXA2, KMT2A, SRSF1,
NIPBL, RIF1, PRP4K, USP34, ADNP, PARP1, TNPO1, SLC38A2, ITM2C, PPIA, MTDH, RBM5, PUM2, EEF1A1, TJP1, HNRNPA2B1, RPS20, DPYSL2, ANKRD17, XPO1, SF3B1, PNISR, MDM4, AHNAK, EEF2,
RBM39, RAN, RPS2, BCLAF1, PXDN, BZW1, MAT2A, WNK1, ENAH, SRSF2, CANX, ERBIN, DDR2, JUN, GAPDH, SRSF6, UBR4, IQGAP1, ATRX, SET, RPS6, CHD2, SFPQ, SYNCRIP, SQSTM1,
BPTF, LUC7L3, RTN4, ZNF638, SERBP1, PTGES3, ACTN4, ATP2A2, DDX17, WDR26, ACTB, ALDOA, DDX5, NUCLEOLIN, MACF1, EIF4B, TMPO, WSB1, DST, PRNP, CCNL1, PRKAR1A, SRSF11, TPR, MARCKS,
HIF1A, RPS14, LARP1, ACLY, ZFP36L1, BRD2, DDX6, OGT, CIRBP, IVNS1ABP, RPLP0, BHLHE40, SON, MRPS7, PRDX1, PUM1, GPI, RPL12, NAP1L1, PNN, RPS11, FLNB, RPS27A, YTHDC1, NFIB,
SRSF3, TTC3, RPL22, PRRC2C, DEK, YWHAZ, ARID4B, PTBP1, PRPF8, YWHAB, GNAS, DDX3X, CFL1, YWHAQ, TRAF3, TOP2A, RPL11, KTN1, HNRNPA3, RPS5, ROCK2, SRSF5, HNRNPC, STAG2, TFRC,
KPNA2, HNRNPDL, NKTR, BIRC6, CCAR1, FXR1, TOP1, TUBA1A, YWHAE, HSP90AA1, MATR3, EIF4G2, FLNA, ACTG1, SRSF7, DHX15, HNRNPH3, RPS10, FUBP1, SMG1, SRSF10, CBX3, DNAJA1, DYNC1H1, THOC2,
ENO1, AFF4, HSPA9, PPP1CB, CELF1, LCOR, PCBP2, KMT2C, RPS18, SPTBN1, NACA, NUCKS1, RPS3, MKI67, CHD9, NFAT5, HNRNPH1, CLTC, KPNB1, TAOK1, HOOK2, KHSRP, RANBP2, RPS24, COLEC11,
EIF4A1, RPS15A, PBRM1, NCOR1, EPRS1, HNRNPF, HNRNPA1, PHF3, HNRNPU, DDX21, PSAP, HMGB1, UBR5, ACTR2, HNRNPM, PGK1, HSPA5, SPAG9, G3BP2, ASH1L, CHD4, PABPC1, PRRC2B, PLEC, HP1BP3,
THRAP3, TUBA1B, TARDBP, EEF1G, MYCBP2, RPL8, EIF4A2, RBM25, U2SURP, RPL6, HNRNPR, RPL19, KIF5B, ARID1A, SRRM2, ZFR, RPL13, NPM1, MYH9, HSPA8, PAPOLA, TRA2B, CTNNB1, MRPS12
